PYGO1 (Homo sapiens): relations recorded in curated interaction databases

PYGO1 interacts with B2M (IntAct) [PMID 32814053]; BCL9 (IntAct/BioGRID) [PMID 14612447, 18498752, 24981860, 31073027]; BCL9L (IntAct/BioGRID) [PMID 24981860]; CALR (IntAct) [PMID 32814053]; CARM1 (IntAct/BioGRID) [PMID 23455924]; CTNNB1 (BioGRID/HPRD) [PMID 11955446, 31073027]; DLST (IntAct) [PMID 32814053]; ISL1 (IntAct/BioGRID) [PMID 24981860]; ISL2 (IntAct/BioGRID) [PMID 24981860]; LDB1 (IntAct/BioGRID) [PMID 24981860]; LENG8 (IntAct/BioGRID) [PMID 20936779]; LHX2 (IntAct/BioGRID) [PMID 24981860]; LHX4 (IntAct/BioGRID) [PMID 24981860]; LHX8 (IntAct/BioGRID) [PMID 24981860]; LMO4 (IntAct/BioGRID) [PMID 24981860]; NEK7 (IntAct) [PMID 32814053]; ORC6 (IntAct/BioGRID) [PMID 24981860]; PRMT6 (IntAct/BioGRID) [PMID 23455924]; PRSS2 (IntAct/BioGRID) [PMID 24981860]; SP7 (IntAct/BioGRID) [PMID 35140242]; SPTBN1 (IntAct/BioGRID) [PMID 20936779]; SSBP2 (IntAct/BioGRID) [PMID 24981860]; SSBP3 (IntAct/BioGRID) [PMID 24981860]; SSBP4 (IntAct/BioGRID) [PMID 24981860]; TLX1 (IntAct/BioGRID) [PMID 35140242].
PYGO1 interacts with UBR5 (BioGRID) [PMID 28689657].